# endometrial cancer

Organism: Homo sapiens
Source: Harmonizome dataset GAD Gene-Disease Associations
Set type: disease
Association: gene-disease associations curated from genetic association studies
Measurement: genetic association by data aggregation from genome-wide association and other genetic association studies

A uterine cancer that is located_in tissues lining the uterus. (Human Disease Ontology, DOID_1380)

Genes (26):
ADRB3, AR, BRAF, CCND1, COMT, CYP17A1, CYP19A1, CYP1A1, CYP1A2, CYP1B1, ERCC1, ERCC2, ERCC4, ERCC5, ESR1, KRAS, MLH1, MSH2, MSH6, PAK3, PGR, TP53, TP73, UGT1A1, XPA,
XPC
